Disease: 46,XX sex reversal 1
Species: Mus musculus
Database: Alliance of Genome Resources disease annotations
Description: A 46,XX sex reversal that has material basis in translocation of SRY onto the X chromosome.
Identifier: DOID:0111761
Synonyms: 46,XX GONADAL DYSGENESIS, COMPLETE, SRY-POSITIVE; 46,XX SEX REVERSAL, SRY-POSITIVE; SRXX1; SRY-positive XX male
Parent terms: is a X-linked dominant disease; is a 46,XX sex reversal; is a 46 XX gonadal dysgenesis
Evidence codes: IEA electronic annotation

Associated genes (1):
- Sry (sex determining region of Chr Y): implicated via orthology, IEA based on SRY (Hsa)
